Organism: Macaca mulatta
Source: Gene Ontology annotations
Aspect: molecular function
Evidence codes: IBA biological aspect of ancestor; IEA electronic annotation

Genes annotated directly (2):
- CSRP2 (cysteine and glycine rich protein 2): enables, IBA
- CSRP3 (cysteine and glycine rich protein 3): enables, IEA; IBA

Genes annotated directly: enables, IEA (6):
- PROM1 (prominin 1)
- NFKB1 (nuclear factor kappa B subunit 1)
- TTN (titin)
- MYOZ1 (myozenin 1)
- PKD2 (polycystin 2, transient receptor potential cation channel)
- RELA (RELA proto-oncogene, NF-kB subunit)

Further genes annotated to more specific terms (21):
- ACTN1
- CACNA1C (calcium voltage-gated channel subunit alpha1 C)
- CACNA1D (calcium voltage-gated channel subunit alpha1 D)
- DAG1 (dystroglycan 1)
- KCNA5 (potassium voltage-gated channel subfamily A member 5)
- LDB3 (LIM domain binding 3)
- LRRC10 (leucine rich repeat containing 10)
- MAGI1 (membrane associated guanylate kinase, WW and PDZ domain containing 1)
- MYPN (myopalladin)
- NRAP (nebulin related anchoring protein)
- PDLIM1 (PDZ and LIM domain 1)
- PDLIM2 (PDZ and LIM domain 2)
- PDLIM3 (PDZ and LIM domain 3)
- PDLIM4 (PDZ and LIM domain 4)
- PDLIM5 (PDZ and LIM domain 5)
- PDLIM7 (PDZ and LIM domain 7)
- PKD2L1 (polycystin 2 like 1, transient receptor potential cation channel)
- PTPRT (protein tyrosine phosphatase receptor type T)
- RARA (retinoic acid receptor alpha)
- SYNPO2 (synaptopodin 2)
- XIRP2 (xin actin binding repeat containing 2)

GO term: actinin binding
Binding to actinin, any member of a family of proteins that crosslink F-actin.
Identifier: GO:0042805
Synonyms: capZ binding
Parent terms: is a cytoskeletal protein binding
Child terms with annotated genes: alpha-actinin binding (22)
